Organism: Homo sapiens
Source: Harmonizome dataset CTD Gene-Chemical Interactions
Set type: chemical
Association: gene-chemical associations by manual literature curation
Measurement: association by literature curation

Genes (12):
EPO, ICAM1, IFNG, IFNGR1, IL10, IL10RA, IL4, PTPN6, TGFB1, TNFRSF18, TNFRSF1A, TNFRSF1B

Gene set: Antimony Sodium Gluconate
Link: http://ctdbase.org/detail.go?type=chem&acc=D000967
